Organism: Homo sapiens
Source: Enrichr library Rare Diseases AutoRIF ARCHS4 Predictions
Set type: genes associated with a disease
Resource: https://amp.pharm.mssm.edu/geneshot/

Genes (200):
SMG5, ABCD1, PILRA, ATXN2L, LRCH4, PARP10, TPCN1, RIN3, SLC43A3, CHST11, SKIC2, IKBKG, ATG2A, PRRC2A, CLCN7, PLEKHO2, HELZ2, NRROS, PLXND1, TFE3, SUPT6H, ZDHHC5, USP19, PIK3R5, CLPTM1,
GRINA, CEBPB, AMPD3, MED15, CYBA, WDTC1, PHRF1, KLF16, GRAMD1A, XAB2, GNAI2, RELB, PIM1, TCIRG1, LAMP1, ARRB2, PACSIN2, ABCC1, RAB3IL1, SH3BP1, DOT1L, NINJ1, LGALS9, TMEM259, RAPGEF1,
ATXN7L3, STXBP2, PPP1R12C, FBRS, EML3, DNM2, RAVER1, MAP2K3, REXO1, CTDSP1, AMDHD2, AP1B1, STK40, ELF4, MAN2B1, TLN1, NDOR1, TNIP1, CERS2, TMEM63B, MAP3K11, PPP6R2, TOM1, UNC93B1, TALDO1,
MAFG, ARHGEF11, UPF1, MYO9B, AKT1, WDR81, MINK1, DENND4B, SPI1, TRAPPC14, CD68, TNFRSF1B, RILP, DCAF15, RAB5C, UNC13D, SLC66A2, NFKB2, SCAF1, TAOK2, ANAPC2, BAG6, GYPC, ABCA7, KDM5C,
ARHGAP4, ZNF865, LILRB2, ARHGEF2, AKAP8L, TNFRSF14, GAA, STAT5A, SEPTIN9, ARHGAP27, NUCB1, GAK, SELENOO, MOB3C, SART1, TMEM127, PNPLA6, HCK, ACSL1, ANXA11, TFR2, ZSWIM8, TYMP, SBNO2, PIM3,
PCYT2, SIRPA, ALDH4A1, SUN2, MGAT1, RXRA, HIRA, PPP1R9B, USF2, BCL2L1, TRIM25, APH1A, MPP1, TGFB1, RHOG, SLC15A3, RUSF1, NOP9, RANBP10, EHD1, CHMP4B, PPP6R1, CREG1, FCGRT, FURIN,
CTSZ, SLC4A2, CLASRP, GNB2, PCNX3, EHBP1L1, MOGS, LRP10, PBX2, PRKCD, TMBIM1, AP5Z1, ELL, CIC, RAB35, GRK6, OGFR, POR, STK11, DPP7, PLEKHM2, STAT6, ATP13A1, KLF13, TICAM1,
SDF4, NBEAL2, INTS1, AP5B1, CMTR1, ISY1-RAB43, RPS6KA1, MAPKAPK2, BCL3, OSCAR, GRK2, NADK, HBM, BLVRB, FERMT3, MED25, GRN, KHNYN, ZNF592, PSAP, FOXO4, VASP, TYK2, ARAP1, SLC38A10

Set: Alpha-Thalassemia
